ZNF799 (zinc finger protein 799)
Homo sapiens, ChEA3, Enrichr query co-occurrence library

Content: the 300 genes that most often appear with the factor in gene lists submitted for enrichment analysis

Co-occurring genes (297):
EGR1, ZNF443, LRIG1, BHLHE40, NCOA3, CCN2, FOS, FGFR1, CPA4, HOOK2, FZD9, ZNF823, DLEC1, AURKB, JUNB, GADD45B, SERPINB8, ZNF44, AHNAK, MYB, RGS2, GDF15, TINAGL1, DDIT4, DUSP6,
IDI1, PLPPR3, MRTFA, TXNIP, USP18, TP53INP1, MAFB, CELSR1, PDPK1, MELTF, IRS2, ZNF442, IGFBP4, ZNF14, EFNA2, PIGU, CADPS2, CYP1B1, RHOB, CDKN1A, COLEC11, NR4A2, PXDN, NPPC, DUSP12,
EGR2, PTP4A3, MYBL1, PHLDA1, BTG2, DDR2, B3GNT2, LONP1, NR4A1, HHAT, KLF2, INSIG1, ABCB1, HSD17B7P2, S1PR1, SGK1, ID2, LGALS3, NEURL1, JUN, NUCB2, NFKBIZ, ITM2C, HOOK1, PGM2L1,
KLF6, FAM43A, DHRS3, MTUS1, ZNF440, ZNF136, VLDLR, OTULINL, CHD6, GC, MKI67, HPGD, PCDHB16, YPEL2, EDN1, SMIM29, ZNF100, HECA, CCNE2, EFNB2, PIK3R1, ZNF441, ID3, PLSCR1, FEM1C,
PMAIP1, ZNF43, ATF3, DMTF1, ANTXR2, ARRDC4, TENT5A, RASGRP3, CCND1, ZFHX3, SLFN5, ADAMTS1, ZNF845, BCL2L11, TRAF3, GNPDA1, PGAP3, OAS1, SOAT2, ABCA1, HMOX1, MAF, CMPK2, CXCR4, RGS16,
GCH1, DKK1, HERC6, ZNF28, FANCA, ST8SIA4, RHOU, SOX4, CRIM1, SOCS3, GATA3, VSIG2, GADD45A, MLF2, SYTL2, POLR2D, IFIT3, ZNF627, CTDSP2, PTGS2, VIM, PLXND1, MSMO1, H1-0, HBEGF,
ZNF761, ADM, NPTX1, ITGA5, KLHL24, POLR1B, ZFP36, NRP1, SLC7A5, SRCAP, THBS1, CXCL10, IRF7, F2R, ALCAM, SLC29A1, PMEPA1, PRKCSH, GLCCI1, GPRIN3, TOP2A, POLR1G, SOCS2, STC2, MYC,
ARID5B, RRM2, MBOAT1, H1-2, MATN2, TIAM1, ZNF700, CABLES1, PRIM2, RIGI, CXXC1, PKN1, PLCG2, ICAM1, CEP70, SLC1A4, SATB1, JAK2, ZNF611, SERPINE1, TIPARP, MXD1, DUSP4, MRC2, RUNX1,
LFNG, SGK3, LAMC1, JAG1, ID1, LPAR1, TGFBR1, FAM117A, SSBP2, ZSWIM6, ARRDC3, ARHGEF3, TRIB1, HMGCS1, ARID5A, OTUD1, NOL6, TGFBR3, NAPSA, ZFP30, CITED2, PGF, FSTL1, FKBP5, HHEX,
ZNF180, ZNF493, TUFT1, FOSB, DPYSL2, ANK3, ENC1, IER3, C3, ZNF564, ISG20, FMNL3, SLC2A1, CISH, MDM4, PRNP, PAG1, EEIG2, SPRY1, COTL1, TSC22D3, PITRM1, IRF9, DUSP5, ETV5,
ZBTB18, EPHA4, PEG10, MKNK2, IGFBP3, ZFP36L1, LGALS1, KRT18, ZNF813, RASGRP2, PLXNA2, ZC2HC1A, LIMCH1, LRRC8C, ANXA4, RAB30, SESN3, RNF144A, CD83, ANGPTL4, CEMIP2, ZNF763, ARL4C, RAB11FIP1, CIRBP,
IRS1, SMOX, PREX1, GUCY1B1, TENT5C, SAMD9L, IFIT2, ARHGAP42, ZNF680, SERPINB9, SAMHD1, SPSB1, KLF4, VWF, HERPUD1, BTG1, ZFP62, NEDD9, BCL6, SEMA6A, SMAD7, ZNF160
